Relations of Homo sapiens KIF18B in curated interaction databases, through Pathway Commons

KIF18B interacts with AHCYL2 (IntAct/BioGRID) [PMID 28514442, 33961781]; ANAPC4 (BioGRID) [PMID 29549242]; APEX1 (BioGRID) [PMID 34079125]; ASF1A (BioGRID) [PMID 34079125]; BRPF3 (BioGRID) [PMID 31753913]; CCDC71 (BioGRID) [PMID 34780483]; CCT8L2 (BioGRID) [PMID 33961781]; CD6 (BioGRID) [PMID 33961781]; CENPA (BioGRID) [PMID 34079125]; CUL3 (BioGRID) [PMID 35563538]; DDA1 (BioGRID) [PMID 37689310]; DST (IntAct) [PMID 26496610]; FBLN5 (BioGRID) [PMID 33961781]; FLOT2 (IntAct/BioGRID) [PMID 30021884]; FZR1 (BioGRID) [PMID 29549242]; H2AC4 (BioGRID) [PMID 27248496]; H2AC8 (BioGRID) [PMID 27248496]; H2BC10 (IntAct/BioGRID) [PMID 25281560, 34079125]; H2BC21 (BioGRID) [PMID 35271311]; H2BC3 (BioGRID) [PMID 27248496]; H2BC4 (IntAct/BioGRID) [PMID 25281560, 34079125]; H2BC6 (IntAct/BioGRID) [PMID 25281560, 34079125]; H2BC7 (IntAct/BioGRID) [PMID 25281560, 34079125]; H2BC8 (IntAct/BioGRID) [PMID 25281560, 34079125]; H3-3A (BioGRID) [PMID 36089195].
KIF18B interacts with H3-3B (BioGRID) [PMID 36089195]; H3C1 (IntAct/BioGRID) [PMID 25281560, 29568061, 34079125, 36089195]; H3C10 (IntAct/BioGRID) [PMID 25281560, 29568061, 34079125, 36089195]; H3C11 (IntAct/BioGRID) [PMID 25281560, 29568061, 34079125, 36089195]; H3C12 (IntAct/BioGRID) [PMID 25281560, 29568061, 34079125, 36089195]; H3C2 (IntAct/BioGRID) [PMID 25281560, 29568061, 34079125, 36089195]; H3C3 (IntAct/BioGRID) [PMID 25281560, 29568061, 34079125, 36089195]; H3C4 (IntAct/BioGRID) [PMID 25281560, 29568061, 34079125, 36089195]; H3C6 (IntAct/BioGRID) [PMID 25281560, 29568061, 34079125, 36089195]; H3C7 (IntAct/BioGRID) [PMID 25281560, 29568061, 34079125, 36089195]; H3C8 (IntAct/BioGRID) [PMID 25281560, 29568061, 34079125, 36089195]; H4C1 (BioGRID) [PMID 27248496, 30804502]; H4C11 (BioGRID) [PMID 27248496, 30804502]; H4C12 (BioGRID) [PMID 27248496, 30804502]; H4C13 (BioGRID) [PMID 27248496, 30804502]; H4C14 (BioGRID) [PMID 27248496, 30804502]; H4C15 (BioGRID) [PMID 27248496, 30804502]; H4C16 (BioGRID) [PMID 27248496, 30804502]; H4C2 (BioGRID) [PMID 27248496, 30804502]; H4C3 (BioGRID) [PMID 27248496, 30804502]; H4C4 (BioGRID) [PMID 27248496, 30804502]; H4C5 (BioGRID) [PMID 27248496, 30804502]; H4C6 (BioGRID) [PMID 27248496, 30804502]; H4C8 (BioGRID) [PMID 27248496, 30804502]; H4C9 (BioGRID) [PMID 27248496, 30804502].
KIF18B interacts with HNRNPCL2 (BioGRID) [PMID 33961781]; IMP3 (BioGRID) [PMID 33961781]; KIF2B (IntAct/BioGRID) [PMID 28514442, 33961781]; KIF2C (IntAct/BioGRID) [PMID 27173435]; KIFBP (IntAct/BioGRID) [PMID 28514442, 33961781]; KPNA2 (BioGRID) [PMID 33961781]; KPNB1 (BioGRID) [PMID 35271311]; LTN1 (IntAct/BioGRID) [PMID 26496610]; MAD2L2 (BioGRID) [PMID 30154076]; MAPRE1 (IntAct/BioGRID) [PMID 26186194, 26496610, 27173435, 28514442, 33961781, 34079125 and 1 more]; MAPRE3 (IntAct/BioGRID) [PMID 27173435]; MKI67 (IntAct/BioGRID) [PMID 26949251]; MOV10 (BioGRID) [PMID 22658674]; MRFAP1L1 (BioGRID) [PMID 33961781]; MYC (BioGRID) [PMID 29467282, 36424410]; NELL2 (IntAct/BioGRID) [PMID 28514442, 33961781]; NUP50 (IntAct/BioGRID) [PMID 26186194, 28514442, 33961781]; NUP62 (BioGRID) [PMID 33961781]; NXF1 (BioGRID) [PMID 22658674]; P4HA2 (IntAct/BioGRID) [PMID 28514442, 33961781]; PARP1 (BioGRID) [PMID 34079125, 35013556]; PLEKHA4 (BioGRID) [PMID 31091453]; PLOD1 (IntAct/BioGRID) [PMID 28514442, 33961781]; PNMA2 (BioGRID) [PMID 33961781]; PPP1CB (IntAct/BioGRID) [PMID 26496610].
KIF18B interacts with PTGES3 (BioGRID) [PMID 33961781]; RIGI (BioGRID) [PMID 32513696]; RUFY3 (BioGRID) [PMID 33961781]; S100A2 (BioGRID) [PMID 33961781]; S100A4 (BioGRID) [PMID 33961781]; S100A6 (BioGRID) [PMID 33961781]; SPRTN (BioGRID) [PMID 33567341]; STAU1 (BioGRID) [PMID 36232890]; SUMO2 (BioGRID) [PMID 29549242]; TXLNB (IntAct/BioGRID) [PMID 28514442, 33961781]; UBXN6 (BioGRID) [PMID 33961781]; ZNF330 (BioGRID) [PMID 34079125].